Organism: Mus musculus
Source: Enrichr library TargetScan microRNA 2017
Set type: predicted targets of a microRNA
Resource: http://www.targetscan.org/

Genes (1885):
2900026A02Rik, A1cf, Aak1, Abat, Abca13, Abcb1b, Dcc, Abcf3, Abcg2, Abcg8, Abhd12, Abhd13, Abhd15, Abhd2, Abhd4, Abl2, Abtb3, Acaa2, Acacb, Acad8, Ace2, Acer3, Acot13, Acp3, Acsl3,
Actr1a, Acvr2b, Adam10, Adam11, Adamts17, Adamts6, Adamts9, Adamtsl3, Adap2, Adar, Adarb2, Adat2, Adcy1, Adcy5, Adcyap1r1, Adora1, Afdn, Aff2, Agap2, Agap3, Agbl4, Ago4, Agpat1, Agpat3, Agr2,
Ahctf1, Ahcyl2, Ahnak, Aifm3, Akain1, Akap12, Akap6, Akirin1, Akt3, Aktip, Aldh1a3, Aldh3b1, Aldh5a1, Aldoc, Alg10, Alkbh8, Amd1, Ammecr1, Anapc11, Angel2, Angpt2, Angptl1, Ank, Ank2, Ank3,
Ankra2, Ankrd12, Ankrd22, Ankrd28, Ankrd33b, Ankrd35, Ankrd49, Ankrd6, Anks4b, Ano3, Ano5, Ano6, Antxr1, Ap1b1, Ap3s1, Apba2, Apbb2, Apobec4, Apold1, Apoo, Apool, App, Aqp2, Aqp3, Aqp6,
Arb2a, Arfgap3, Arhgap25, Arhgap29, Arhgap39, Arhgef10, Arhgef17, Arhgef18, Arhgef6, Arhgef7, Arid1b, Arid3a, Arid5b, Arih2os, Arl11, Arl3, Arl5b, Armc10, Arpc5, Arpp19, Arsb, Artn, Arx, Asap1, Asap2,
ASB16-AS1, Ascc1, Asph, Astn1, Asz1, Atat1, Atcay, Atf6, Atg12, Atg4d, Atg7, Atl3, Atp10b, Atp11a, Atp1b2, Atp1b4, Atp2a2, Atp2b2, Atp2b3, Atp2b4, Atp2c2, Atp6v0a2, Atp6v1a, Atp6v1h, Atp8a1,
Atp9a, Atxn1, Atxn3, Axl, B3galnt1, B3galnt2, B3galt1, B3gnt5, B3gnt6, B3gnt8, B3gnt9, Bace1, Bace2, Bach2, BAGE2, BAGE3, BAGE4, BAGE5, Baiap2l1, Baz2a, Bbof1, Bbs4, Bcam, Bcat1, Bcat2,
Bcl2, Bcl2l2, Bcl9, Bcorl1, Bdh2, Bdkrb2, Bdp1, Bean1, Bend6, Bet1, Bicd1, Blcap, Bmf, Bmp2, Bmp3, Bmp8b, Bmpr1a, Bnc2, Boc, Bok, Bora, Brca1, Brf1, Brk1, Brms1l,
Brpf1, Brwd1, Btaf1, Btbd7, Btg2, C10ORF105, C11ORF45, C11ORF95, C14ORF119, C15ORF52, C15ORF62, C16ORF52, C16ORF54, C16ORF58, C16ORF71, C16ORF82, C17ORF107, C17ORF75, C1galt1, C1ORF162, C1ORF21, C1ORF226, C1ORF56, C1qbp, C1qtnf5,
C21ORF91, C22ORF46, C2ORF68, C2ORF72, C2ORF88, C3ORF18, C3ORF38, C3ORF52, C3ORF62, C5ORF51, C5ORF64, C6ORF99, C7ORF71, C8b, C8ORF34, C8ORF37, C9, C9ORF152, Ca5b, Cabp4, Cacna1c, Cacna1e, Cacnb2, Cadm1, Cadm2,
Calcoco1, Calcr, Caln1, Calu, Camk1d, Camk1g, Camk2b, Camk2d, Camkk1, Canx, Cap2, Capns1, Capsl, Capstert, Carnmt1, Ca3, Cask, Castor2, Cavin1, Cbfa2t2, Cbl, Ccar2, Ccdc107, Ccdc120, Ccdc172,
Ccdc174, Ccdc25, Ccdc34, Ccdc85c, Ccdc88a, Ccdc88c, Ccdc91, Ccn2, Ccnd1, Ccnjl, Ccser2, Cct4, Cd151, Cd1d1, Cd244a, Cd274, Cd47, Cd69, Cd70, Cd80, Cd93, Cd96, Cdc23, Cdc42se1, Cdc73,
Cdh16, Cdh5, Cdh6, Cdh9, Cdhr3, Cdk14, Cdk18, Cdk19, Cdkn2b, Cdo1, Cdr2, Cds2, Cdsn, Ceacam1, Ceacam19, Cebpz, Celf1, Celf2, Celf3, Celf5, Cemip2, Cep170, Cep44, Cep55, Cep57l1,
Cers6, Cfap100, Cfap161, Cfap52, Cfap69, Cfap77, Cfap97, Cgref1, Ch25h, Chchd7, Chfr, Chit1, Chka, Chl1, Chn1, Chrdl1, Chrna4, Chsy1, Chuk, Ciao3, Cipc, Cisd2, Cisd3, Ckap2l, Cldn16,
Cldn18, Cldn19, Clec16a, Clic5, Clmn, Clock, Clpsl2, Clstn1, Clstn2, Cltc, CLTCL1, Clu, Clxn, Cnga3, Cnnm1, Cnot6l, Cnr1, Cnr2, Cntn3, Cntnap2, Cog5, Col22a1, Col24a1, Col3a1, Col4a1,
Col6a6, Col8a2, Copb1, Cops8, Coro6, Cox10, Cox15, Cpeb4, Cpm, Cpne5, Cpne8, Cpsf6, Cpsf7, Cptp, Crb1, Crb2, Creb3l1, Creb3l2, Crebrf, Creg1, Crkl, Crtc1, Cry2, Cryaa, Cs,
Csgalnact1, Csnk1g1, Csrnp2, Csrnp3, Ctbs, Ctc1, Ctnnb1, Ctns, Cul4b, Cux2, Cx3cl1, Cxcl14, Cxcl9, Cxcr3, Cxcr5, Cyb5b, Cyb5d2, Cybrd1, Cyfip2, Cylc2, Cyld, Cyp1b1, Cyp27b1, CYP4F8, Cyp51,
Cyp8b1, Cyria, Cyth1, Cyth2, Daam2, Dach1, Dach2, Dact1, Dact2, Dad1, Dag1, Daw1, Dbndd1, Dcaf12, Dcaf15, DCAF16, Dcaf7, Dcaf8, Dclk1, Dclk2, Dcun1d4, Dcx, Ddhd1, Ddhd2, Ddx46,
Ddx6, Def8, Dele1, Dennd2b, Dennd3, Dennd4a, Dennd6a, Deptor, Derl2, Desi2, Dexi, Dgat2l6, Dgke, Dgkq, Dhcr24, Dhfr, Dhrs3, Dhx33, Dido1, Dio2, Dip2b, Diras2, DIRC1, Disc1, Dixdc1,
Dlat, Dlc1, Dlg1, Dlg2, Dlgap1, Dlgap2, Dmd, Dmpk, Dmwd, Dnaja4, Dnajc10, Dnajc27, Dnajc6, Dnajc8, Dock3, Dock8, Dok6, Dpagt1, Dpp4, Dpy19l1, Dpy19l3, Dpy19l4, Dpysl3, Dpysl5, Drc11,
Dtna, Dtx3, Duox2, Dusp16, Dusp18, Dusp22, Dusp26, Dusp7, Dynap, Ece2, Edar, Edem1, Edem3, Edn1, Eepd1, Efna5, Efr3a, Egln3, Egr2, Ehhadh, Eif2a, Eif2ak1, Eif2s1, Eif3f, Eif3g,
Eif3j1, Eif4ebp2, Eif5a2, Elf3, Elk4, Ell, Emcn, Emid1, Emilin2, En2, Enah, Endov, Enkur, Eno1, Eno4, Ensa, Entpd5, Entpd6, Eogt, Hlf, Epb41l5, Epg5, Epha1, Epha3, Epha4,
Epm2aip1, Erbb4, Erbin, Esr1, Esrra, Esrrg, Ets2, Etv1, Etv6, Exoc5, Exph5, Extl1, Eya3, Eya4, F13a1, Trf, Fabp7, Fads2, Fam107b, Fam110b, Fam114a2, Fam120aos, Fam120c, Fam124a, Fam163b,
Fam167a, Fam221b, Fam53b, Fam76b, Fat3, Fat4, Faxc, Fbln2, Fbxl13, Fbxl18, Fbxl20, Fbxo32, Fbxo42, Fbxo48, Fbxo9, Fcho2, Fcmr, Fcrl6, Fermt2, Fetub, Fev, Fgd4, Fgf12, Fgf18, Fgf3,
Fgf7, Fgfbp3, Fgfr1, Fgg, Fhip2b, Fiz1, Flnb, Flrt1, Flt3, Fmn1, Fmn2, Fmnl2, Fnbp1, Fosl1, Fosl2, Foxd4, FOXD4L1, FOXD4L3, FOXD4L6, Foxe1, Foxe3, Foxk1, FOXL2NB, Foxn3, Foxo1,
Foxp1, Frat1, Frmd4b, Fryl, Fstl5, Fto, Fundc2, Fut9, Fxn, Fzd1, Fzr1, Gabbr2, Gabrb2, Gabrb3, Gadd45b, GAGE1, Gal3st3, Galc, Galnt15, Galr1, Gapt, Garin3, Gata4, Gatad2a, Gatd1,
Gca, Gcc2, Gcnt4, Gdap2, Gde1, Gdf10, Gdf2, Gdf6, Gdpd4, Gemin7, Gfpt1, Ggcx, Ggps1, Ghsr, Gid4, Gimap4, Gipc1, Gja3, Gjb2, Gjb4, Glb1, Gli2, Glipr1l2, Glis2, Glis3,
Glod5, Glt8d1, Glt8d2, Gna13, Gnao1, Gnat1, Gnb2, Gng12, Gng2, Gng3, Gng4, Gnl1, Gnpda2, Gnptg, Golph3l, Gorasp2, Gosr1, Gpat3, Gpatch8, Gpc5, Gpld1, Gpr160, Gpr173, Gpr26, Gpr3,
Gpr83, Gprin1, Grap, Greb1, Grem2, Grhl2, Gria2, Grik1, Grik2, Grik3, Grin2a, Grk6, Grm4, Grn, Grpel2, Guf1, H13, H2bc14, H2bc21, Hapln1, Has3, Hcn1, Hdx, Hectd3, Hecw2,
Heg1, Herc3, Hes2, Hhex, Hif1an, Hif3a, Hip1, Hipk2, Hira, HLA-C, Hlcs, Hmg20a, Hnmt, Hnrnpa1, Hnrnpu, Homez, Hopx, Hoxa11, Hoxa5, Hoxa9, Hoxc5, Hoxd11, Hpgds, Hs2st1, Hs3st5,
Hs6st3, Hsf2bp, Hsf5, Hspb6, Htr5a, Hycc2, Ica1, Icam4, Icam5, Icos, Idh3a, Ier5, Ier5l, Iffo2, Ift140, Ift54, Ift70b, Igdcc3, Igdcc4, Igf1r, Igf2bp1, Igf2bp2, Igf2bp3, Igfbp5, Igsf3,
Igsf6, Ihh, Ikzf4, Il10rb, Il11ra1, Il12rb2, Il17a, Il17ra, Il17re, Il1rn, Il25, Il2rb, Il31, Il36g, Il36rn, Ilf3, Ilk, Immt, Inafm1, Ing3, Ing4, Inpp4a, Inpp5b, Ip6k2, Ipcef1,
Ipo11, Ipo5, Ipo9, Iqgap2, Irf2, Irf6, Irx4, Isca2, Islr, Ism1, Itch, Itga2b, Itga5, Itgb8, Itih1, Itk, Itpr1, Itpr3, Itsn2, Jade2, Jdp2, Jkamp, Kalrn, Kat2a, Katnb1,
Kazn, Kbtbd11, Kcmf1, Kcna1, Kcnab1, Kcnc1, Kcne1, Kcne4, Kcnh7, Kcnh8, Kcnip3, Kcnj11, Kcnj14, Kcnk10, Kcnk13, Kcnk15, Kcnk6, Kcnma1, Kcnn3, Kcnq3, Kcnq5, Kctd13, Kctd21, Kdg4, Kdm1a,
Kdm2a, Kdm3b, Kdm5a, Kdm5b, Khk, KIAA0040, KIAA0355, KIAA0368, KIAA1211, KIAA1257, Kif11, Kif1b, Kif3a, Kif3b, Kif3c, Kifbp, Kitl, Klc1, Klf12, Klf16, Klhdc8a, Klhl12, Klhl14, Klhl20, Klhl3,
Klk13, Klk4, KLLN, Kmt2e, Kmt5b, Kndc1, Krt222, Krtap10-10, Ksr1, Ksr2, Kti12, Ky, Lamc1, Lamp2, Lamp5, Larp1, Larp1b, Larp4b, Lax1, Lbh, Lcp2, Ldb3, Ldhd, Ldlrad2, Leng8,
Lgals8, Lgi1, Lgi2, Lgr6, Lhfpl1, Lhx3, Lhx6, Lifr, Limd1, Lipg, Lmln, Lmtk2, Lmx1a, Lnx1, Lpar5, Lpar6, Lpin1, Lpp, Lratd2, Lrp11, Lrp2bp, Lrrc14, Lrrc15, Lrrc55, Lrrc8b,
Lrrc8c, Lrrfip2, Lrrk1, Lrrtm2, Lsamp, Lsmem2, Luc7l3, Ly6g5c, Ly75, Lynx1, Lypd6, Mab21l1, Mab21l3, Macrod2, Mad2l2, Madd, Magix, Mak16, Mal2, Maml3, Mamld1, Man1a2, Manea, Map10, Map1lc3b,
Map3k2, Map3k3, Map4, Map4k4, Map4k5, Map7d2, Map9, Mapda, Mapk14, Mapk3, Mapk9, Mapre1, Marchf5, Masp1, Mast4, Mau2, Mavs, Mbd1, Mbd2, Mbnl1, Mbnl2, Mboat1, Mcc, Mccc2, Mcf2l,
Mcmdc2, Mctp2, Mcu, Mdfic, Mdga1, Mdga2, Mecp2, Med12l, Med20, Med9, Mef2a, Mef2d, Megf8, Meis1, Meis2, Meox1, Mepce, Mettl8, Mfap3l, Mfap4, Mfrp, Mfsd6, Mgat4a, Mgrn1, Mib1,
Mical3, Micos10, Micu3, Midn, Mindy2, Mip, Mipol1, Mkln1, Mknk2, Mkrn1, Mlec, Mmaa, Mmab, Mme, Mmp2, Mmp28, Mn1, Mnmip1, Mob3c, Mpeg1, Mpi, Mpp2, Mpv17l, Mpz, Mpzl1,
Mrap, Mrap2, Mras, Mri1, Mrps18c, Mrps21, Ms4a2, MS4A6E, Msantd1, Msc, Msl1, Msrb2, Msrb3, Msx2, Mtch2, Mthfr, Mtmr3, Mtmr4, Mtr, Mtss2, Mtus2, Mtx3, Muc20, Mxd4, Myadm,
Mycl, Myh10, Mylk2, Myo18b, Myo5a, Myocd, Mzt1, N4bp1, Naa11, Naa50, Naaladl2, Nacc2, Naf1, Nalcn, Nanos1, Nap1l1, Nasp, Natd1, Nbr1, Ncam1, Ncoa1, Ncoa3, Ncoa5, Ndfip2, Ndnf,
Ndor1, Ndrg3, Ndrg4, Ndufa10, Ndufs3, Nectin4, Nedd4l, Negr1, Nek6, Neo1, Neurl1a, Neurl4, Nf1, Nfam1, Nfasc, Nfat5, Nfatc3, Nfia, Nfkbid, Nhej1, Nhlrc2, Nin, Nipa1, Nipal3, Nipbl,
Nkain1, Nkd1, Nkiras2, Nkx3-1, Nlgn2, Nln, Nlrc5, Nme4, Nme8, Nmt1, Nodal, Nolc1, Notch1, Notch3, Nox4, Npas3, Npm1, Cnp, Nprl3, Nptxr, Nr2c2, Nras, Nrk, Nsd2, Nsd3,
Nt5c2, Nt5e, Ntng1, Ntrk2, Nuak2, Nudt10, Nudt11, Nufip2, Nup58, Nup62cl, Nxph1, Nxt2, Oard1, Obp2a, Obp2b, Obscn, Ocln, Oga, Olfml3, Olig2, Onecut2, Ophn1, Or9q1, Ormdl2, Osbpl2,
Osbpl3, Osbpl9, Oscar, Osm, Otop2, Otx2, P2ry13, P2ry2, Pabpc4l, Pabpc5, Pacs2, Padi1, Padi2, Pafah1b1, Pafah1b2, Pagr1a, Pak2, Pakap, Pan3, Pappa, Paqr8, Pard3, Pard6b, Pard6g, Parp11,
Patl2, Pax5, Pax8, Pcbp2, Pcdh1, Pcdh10, Pcdh18, Pcdha9, Pclo, Pcmtd2, Pcnp, Pcsk2, Pcsk6, Pcyt1b, Pde4d, Pde4dip, Pdgfb, Pdgfra, Pdk3, Pdlim5, Pdss2, Pdxp, Pdzd11, Peg10, Pgap1,
Pgap3, Pgm2l1, Pgpep1l, Phc3, Pheta1, Phf14, Phf24, Phf8, Phgdh, Phka2, Phyhipl, Pi15, Pias3, Picalm, Pid1, Pik3r1, Pip4k2b, Pitrm1, Pja1, Pkn2, Pla2g2f, Pla2g4f, PLAC4, Plagl2, Plau,
Plek, Plekha2, Plekha7, Plekhg4, Plekhm3, Plod1, Plrg1, Plxna1, Plxna2, Plxna4, Pml, Pmp2, Pnma8b, Pnoc, Pnp, Pnpla2, Pogk, Pold3, Polr3f, Polr3g, Polr3h, Pomgnt1, Pomt1, Pot1a, Pou2f1,
Ppara, Ppfia1, Pphln1, Ppm1a, Ppm1e, Ppm1h, Ppm1n, Ppp1r12b, Ppp1r15b, Ppp1r16b, Ppp1r1c, Ppp1r3f, Ppp2ca, Ppp2r2a, Ppp3r2, Prdm1, Prdm10, Prdm15, Prepl, Prkaa2, Prkar2a, Prkca, Prlr, Prnd, Procr,
Proser1, Prpf39, Prpf4b, Prr15, PRR23C, Prr3, PRR34, Prrg4, Prtg, Prune2, Prx, Prxl2b, Psmb2, Psme3, Psme4, Psph, Psrc1, Ptbp3, Pten, Ptgdr, Ptger3, Ptpn7, Ptprb, Ptprt, Pura,
Purb, Purg, Pus7l, Pmp22, Pxmp4, R3hcc1l, Rab11fip2, Rab14, Rab15, Rab22a, Rab2a, Rab37, Rab3b, Rab3gap2, Rab6b, Rab7, Rab8a, Rabgap1, Rabgap1l, Rabif, Rad51b, Rad9b, Ralgapa1, Ralgapa2, Ralgapb,
Ralgps1, Ramp1, Rap1gds1, Rapgef3, Rapgef5, Raph1, Rarres1, Rarres2, Rasal2, Rasgrf1, Rasl11b, Rassf2, Rassf5, Rb1, Rbfox2, Rbm12, Rbm18, Rbm19, Rbm20, Rbm26, Rbm33, Rbm38, Rbm4, Rbm44, Rbms3,
Rbmx, Rdh10, Reep2, Reep5, Rem2, Retsat, Rfc3, Rfx2, Rfx6, Rgl1, Rgs1, Rgs7bp, Rhbdd1, Rhobtb2, Rhobtb3, Rimkla, Rims4, Riox2, Ripply3, Rnase11, Rnaseh2c, Rnf141, Rnf150, Rnf169, Rnf170,
Rnf214, Rnf38, Rnf43, Rnf44, Rnft2, Robo2, Rpe, Rpia, Rpl22, Rpp14, Rprd1a, Rps6ka3, Rps6ka4, Rrad, Rrm2b, Rrp12, Rs1, Rsad2, Rsbn1, Rtn4, Rttn, Rubcn, Rubcnl, Rufy2, Rundc3b,
Runx1, Runx1t1, Runx2, Rxra, Ryr3, S100a10, Safb2, Samd12, Sar1b, Sash3, Satb2, Saxo6, Saysd1, Scaf11, Scaf8, Scai, Scamp1, Scara3, Scn3a, Scube2, Sdhc, Sdk2, Sdr39u1, Sec14l1, Sec16a,
Sec22a, Sec24a, Sec24c, Sec61a2, Sec63, Sel1l, Selenoi, Sema3a, Sema3b, Sema4a, Sema5b, Senp5, Senp8, Sla, Septin1, Septin5, Septin8, Serpina9, Serpinb5, Setbp1, Setx, Aig1, Sfxn5, Sgms1, Sgsh,
Sh3bp5l, Sh3pxd2a, Sh3rf3, Sh3tc2, Shb, Shc3, She, Shisa6, Shisa7, Shisal1, Siglec1, Six4, Sla2, Slamf6, Slamf8, Slc12a4, Slc13a2, Slc13a3, Slc16a12, Slc18b1, Slc1a2, Slc22a15, Slc22a2, Slc22a23, Slc24a2,
Slc24a3, Slc24a4, Gda, Slc25a23, Slc25a26, Slc25a34, Slc25a35, Slc25a41, Slc25a45, Slc25a53, Slc26a1, Slc26a2, Slc26a3, Slc26a7, Slc26a9, Slc29a1, Slc2a1, Slc2a13, Slc30a6, Slc30a8, Slc35a5, Slc35b3, Slc35e1, Slc35f1, Slc38a2,
Slc41a1, Slc44a5, Slc46a3, Slc48a1, Slc49a4, Slc4a4, Slc52a3, Slc6a19, Slc6a20b, Slc6a6, Slc75a1, Slc7a11, Slc7a1, Slco3a1, Slco4c1, Slit1, Smad3, Smg1, Smg7, SMR3B, Smtnl2, Smurf1, Smurf2, Snai2, Snapin,
Snn, Snrk, Sntb1, Snx1, Snx10, Snx13, Snx17, Snx18, Snx20, Snx27, Sobp, Socs5, Xdh, Sort1, Sos1, Sox1, Sox10, Sox11, Sox4, Sox5, Sp3, Sp7, SPATA12, Spata18, Spats2l,
Spcs3, Spns2, Spon1, Spred1, Spred2, Sprn, Sprr1a, SPRR2A, Sprr2b, Sprr3, Sptb, Sptbn4, Sptlc2, Sptlc3, Srgap2, Srgap3, Srr, Srrm4, Srsf1, Ssh1, Sspn, Ssr1, Ssu2, St3gal1, St3gal5,
St6gal2, St6galnac2, St8sia3, St8sia4, Stard5, Stat2, Stat6, Stau1, Stim2, Stk3, Stk35, Stn1, Stoml3, Stra6, Strn, Strn3, Stx16, Stxbp5l, Styx, Sub1, Suds3, Sufu, Sulf1, Sult2b1, Sumo1,
Surf4, Susd2, Susd5, Sv2b, Swap70, Sycp2, Syn1, Syn2, Syn3, Syncrip, Syndig1, Synj2, Syt2, Syt6, Szrd1, T, Tab2, Tab3, Tacr1, Tafa1, Tafa5, Tal1, Tanc1, Tanc2, Taok1,
Tasor2, Tbc1d22b, Tbc1d30, Tbc1d5, Tbx6, TCEAL2, Tceal3, TCEAL4, Tceal6, Tcf21, Tcf4, Tcf7l1, Tdrd1, Tex261, Tfap2c, Tfcp2l1, Tfdp2, Tgfbr1, Tgfbr3, Tgoln2, Thap1, Thap2, Thap6, Thbs2, Themis2,
Thrb, Thsd4, Tia1, Timp3, Tiparp, Tlcd3a, Tll1, Tln1, Tlr3, Tmcc3, Tmco2, Tmed3, Tmed5, Tmed7, Tmem106b, Tmem121b, Tmem125, Tmem141, Tmem151b, Tmem154, TMEM155, Tmem164, Tmem169, Tmem200a, Tmem214,
Tmem245, Tmem250, Tmem26, Tmem35a, Tmem35b, Tmem37, Tmem45b, Tmem86a, Tmem87a, Tmem9b, Tmprss11b, Tmprss13, Tmt1a, Tnfrsf19, Tnfsf15, Tnni1, Tnrc6b, Tns3, Tomm20, Tomm22, Tomm5, Tor1aip2, TP53BP2, Tpm3, Tpm4,
Tprg1, Traf3, Traf3ip3, Traf4, Trak1, Trank1, Trarg1, Triap1, Trib3, Trim37, Trim47, Trim58, Trim67, Triqk, Trmt9b, Trp53rkb, Trpc1, Trpc5, Tsc1, Tsc22d4, Tshz2, Tslp, Tspan18, Tspyl1, Tspyl4,
Tspyl5, Tsr1, Ttc17, Ttc28, Ttc39c, Ttc4, Ttc9, Ttll5, Ttyh3, Tub, Tubb4a, Tusc1, Txk, Txlna, Txndc12, Txndc16, Txndc17, Txndc9, Txnip, Txnl4a, Tyw2, Uba6, Ubald1, Ubap2, Ube2d1,
Ube2d4, Ube2f, Ube2j2, Ube2l3, Ube2ql1, Ubr2, Ubtf, Ubxn10, Uchl5, Uck2, Ufd1, Ufl1, Uhmk1, Ulk1, Ulk2, Unc5a, Unc5c, Ung, Urm1, Usf3, Ush1g, Usp37, Usp44, Usp46, Usp48,
USP6, Usp9x, Utp25, Vamp3, Vamp4, Vamp7, Vapb, Vat1, Vdr, Veph1, Vgll2, Vgll3, Vma21, Vnn1, Vopp1, Vps13a, Vps13b, Vps13d, Vps26a, Vps39, Vps4b, Vps53, Vsig10, Vstm2a, Vstm2l,
Vstm4, Vtcn1, Vwa2, Vwa5a, Vwa5b1, Wars1, Wasf2, Wbp2nl, Wdfy2, Wdfy4, Wdr26, Wdr48, Wdr7, Wdr75, Wdr86, Wfs1, Wipf1, Wipf2, Wipi2, Wnt2, Wnt5b, Wwox, Xcl1, Xiap, Xkr5,
Xpnpep3, Xpo4, Xpo7, Xpot, Xrn1, Xrra1, Xxylt1, Ylpm1, Yme1l1, Ythdf1, Ywhaq, Zap70, Zbed4, Zbtb18, Zbtb34, Zbtb38, Zbtb44, Zbtb46, Zbtb8b, Zdhhc15, Zdhhc17, Zeb2, Zfand4, Zfhx2, Zfhx3,
Zfp106, Zfp12, Zfp143, Zfp322a, Zfp335, Zfp365, Zfp385b, Zfp512b, Zfp568, Zfp618, Zfp629, Zfp652, Zfp654, Zfp664, Zfp704, Zfp740, Zfp746, Zfp82, Zfp830, Zfp865, Zfp91, Zfx, ZFY, Zic1, Zkscan2,
Zmym4, ZNF135, ZNF154, ZNF264, ZNF585B, ZNF831, Zscan10, Zscan12, Zscan22, Zxdc

Set: mmu-miR-3068
